Organism: Homo sapiens
Source: miEAA, miRTarBase mature

microRNAs (74):
- hsa-miR-122-5p
- hsa-miR-1267
- hsa-miR-1273h-5p
- hsa-miR-1288-5p
- hsa-miR-129-5p
- hsa-miR-149-3p
- hsa-miR-1827
- hsa-miR-1910-3p
- hsa-miR-30b-3p
- hsa-miR-30c-1-3p
- hsa-miR-30c-2-3p
- hsa-miR-3122
- hsa-miR-3135b
- hsa-miR-3194-3p
- hsa-miR-338-3p
- hsa-miR-3614-5p
- hsa-miR-3652
- hsa-miR-367-5p
- hsa-miR-3672
- hsa-miR-3689a-3p
- hsa-miR-3689b-3p
- hsa-miR-3689c
- hsa-miR-3913-5p
- hsa-miR-4294
- hsa-miR-431-5p
- hsa-miR-4310
- hsa-miR-4423-5p
- hsa-miR-4430
- hsa-miR-4433a-3p
- hsa-miR-450a-1-3p
- hsa-miR-4511
- hsa-miR-4514
- hsa-miR-4536-3p
- hsa-miR-4666a-5p
- hsa-miR-4692
- hsa-miR-4728-5p
- hsa-miR-4768-3p
- hsa-miR-504-3p
- hsa-miR-5093
- hsa-miR-548a-3p
- hsa-miR-548ar-3p
- hsa-miR-548az-3p
- hsa-miR-548b-3p
- hsa-miR-548e-3p
- hsa-miR-548f-3p
- hsa-miR-5689
- hsa-miR-5691
- hsa-miR-5698
- hsa-miR-570-3p
- hsa-miR-6089
- hsa-miR-6500-3p
- hsa-miR-6501-5p
- hsa-miR-6511a-5p
- hsa-miR-6513-5p
- hsa-miR-6779-5p
- hsa-miR-6780a-5p
- hsa-miR-6785-5p
- hsa-miR-6788-5p
- hsa-miR-6799-5p
- hsa-miR-6805-3p
- hsa-miR-6808-5p
- hsa-miR-6849-3p
- hsa-miR-6864-3p
- hsa-miR-6883-5p
- hsa-miR-6893-5p
- hsa-miR-7106-5p
- hsa-miR-7157-5p
- hsa-miR-744-3p
- hsa-miR-7977
- hsa-miR-8055
- hsa-miR-875-3p
- hsa-miR-887-5p
- hsa-miR-924
- hsa-miR-940

microRNA set: ISPD
